Organism: Homo sapiens
Source: miEAA, miRWalk GO mature

microRNAs (51):
hsa-miR-200a-3p, hsa-let-7f-5p, hsa-miR-34b-3p, hsa-miR-34c-5p, hsa-miR-26a-5p, hsa-miR-320b, hsa-miR-92b-3p, hsa-miR-122-5p, hsa-miR-24-3p, hsa-miR-451a, hsa-miR-940, hsa-miR-429, hsa-miR-320a-3p, hsa-miR-135a-5p, hsa-miR-17-5p, hsa-miR-183-5p, hsa-let-7g-5p, hsa-miR-181d-5p, hsa-miR-98-5p, hsa-let-7a-5p, hsa-miR-26b-5p, hsa-miR-504-5p, hsa-miR-449c-5p, hsa-miR-181a-5p, hsa-miR-423-5p,
hsa-miR-124-3p, hsa-miR-181b-5p, hsa-miR-126-3p, hsa-miR-145-5p, hsa-miR-34b-5p, hsa-miR-21-5p, hsa-miR-34a-5p, hsa-miR-128-3p, hsa-miR-106a-5p, hsa-miR-16-5p, hsa-let-7b-5p, hsa-miR-193b-3p, hsa-let-7c, hsa-miR-375-3p, hsa-miR-522-3p, hsa-miR-146a-5p, hsa-miR-335-5p, hsa-miR-744-5p, hsa-miR-1-3p, hsa-miR-433-3p, hsa-let-7c-5p, hsa-miR-140-5p, hsa-miR-181c-5p, hsa-miR-378a-3p, hsa-miR-30b-5p,
hsa-miR-20a-5p

microRNA set: GO0070848 response to growth factor stimulus
